Disease: primary ciliary dyskinesia 36
Species: Danio rerio
Database: Alliance of Genome Resources disease annotations
Description: A primary ciliary dyskinesia characterized by absence of outer dynein arms, defects in inner dynein arms, chronic airway disease and recurrent sinopulmonary infections, male infertility, and laterality defects in about half of patients that has material basis in hemizygous mutation in the PIH1D3 gene on chromosome Xq22.3.
Identifier: DOID:0111850
Synonyms: CILD36; DNAAF6-RELATED CONDITION; primary ciliary dyskinesia 36, with or without situs inversus; X-linked primary ciliary dyskinesia 36
Parent terms: is a primary ciliary dyskinesia
Evidence codes: IEA electronic annotation

Associated genes (1):
- dnaaf6 (dynein axonemal assembly factor 6): implicated via orthology, IEA based on DNAAF6 (Hsa)
